Organism: Homo sapiens
Source: ChEA3 tissue library, other lower GI
Content: genes co-expressed with the factor in samples of this tissue

Co-expressed genes (300):
RP11-64D22.1, MRPL42, ZNF680, ZNF493, SMC5, EFCAB7, TAS2R20, ZNF721, ARL6, ZNF107, ZFYVE16, U2SURP, ZNF420, PDE6C, SCAF11, GPALPP1, CTDSPL2, CHORDC1, RP11-474D14.2, ZNF670, AC008914.1, SREK1, KLHL28, GLMN, ALG10B,
METTL4, GTPBP10, C2orf69, CARF, ZNF529, AACSP1, CLHC1, PFN1P2, AEBP2, DNAJB14, TLCD4-RWDD3, ZNF780B, GPR135, CTD-2062F14.2, GPR137C, POLI, MIER1, EIF4E, ZNF799, ZNF197, CBR4, FBXO22, ANGEL2, RBM7, RP3-382I10.7,
ZNF253, TAF1A, PHF6, CEP290, SUV39H2, ZNF708, ZFP30, ZFP37, ZNF37BP, RBAK, ZNF540, ALG6, E2F5, DDX6, MRE11, IFT80, FAM76B, AC007000.10, RP11-586E1.1, AC026348.1, TRNT1, RP11-255H23.2, CTD-2623N2.3, TM4SF18, RP11-526D8.11,
PMS1, CCT6A3P, CEP85L, ORC2, SEPTIN14, NOXRED1, DPY19L1P1, G2E3, BCLAF1, NR2C1, NAA16, EMC2, FPGT, SLC68A2P, SPATA2P1, CATSPERE, TRUB1, VNN3P, ZNF812P, ZNF443, RP13-210D15.8, FGFR1OP2, PGGT1B, STAM2, FRRS1,
CTD-2245F17.3, ZNF354C, RUFY2, TAS2R14, CUL5, BNIP3P17, SNRNP48, RBM41, ZNF92, TRIM23, PRPF40A, ZCCHC4, TAF1B, CCNT2, GPRASP3, DCAF17, SLC25A36, ICE2, MYNN, RP11-814E24.3, TRIM60P18, INSL4, RP11-724O16.1, ZNF736, RP11-30L15.4,
RP3-468K18.6, GNPDA2, CHIC1, ZNF709, ZNF501, KANSL1L, N4BP2L2, CTC-493P15.2, THOC2, RFX3, ZNF441, SFPQ, ZNF816-ZNF321P, ZNF572, FOXD4L5, TVP23B, SMC6, RP11-611L7.2, ZDHHC17, NSD3, LRRC70, GEN1, ZNF626, ZNF470, TMEM167A,
ETAA1, WDR35, B3GALNT1, DENND6A, EFCAB13, OXR1, CCNC, DPY19L4, ZBED8, BNIP3P26, ZMYM5, SOCS4, DNM1L, NUFIP2, APPBP2, CCNT1, CTD-2561J22.2, TUBE1, FZD3, SPATA6, TRMT13, SNX16, ZNF117, ZNF100, UBA6,
MTX3, HYCC2, ZNF10, NAA15, UBE2W, THOC1, EEF1AKMT2, VN1R83P, ZMYM1, ASB4, VCPKMT, PIGA, FRA10AC1, RP11-210N13.1, ZNF326, POLE2, ZNF141, CEP135, ZNF614, ZNF781, ZNF260, OSTCP1, TRIM33, TMEM33, GPR180,
MFAP3L, ZBTB6, RP4-800G7.3, ERI2, SPPL2A, PAPOLG, WDR5B, PACRGL, CRYZP1, EIF4EP1, NPIPB9, CACUL1, GPR85, PUS7L, ZNF569, PARPBP, CNOT7, DHX36, SPCS3, ZNF658, OSGEPL1, REST, ATG4C, ING3, OTUD6B,
AC079753.4, PMP2, OMA1, ERI1, GMFB, GXYLT1, METTL14, GTF2A1, ZNF37A, PTAR1, ERGIC2, MTBP, PPM1K, PRKAA2, TDRD6, TRIM13, RP11-397J20.1, MBLAC2, C18orf54, PDIK1L, MTMR7, UBN2, AL596220.1, PTPN4, ELOCP19,
KRABD5, DCD, GOLGA8J, SAXO6, PEX3, CTAGE7P, ACTR6, SMARCAD1, ZNF564, CEP44, ANKRD13C, GGNBP1, TMEM232, TIGD7, MYSM1, RP11-488L18.4, RP11-110I1.5, ZNF726, JRKL, SRSF10, RRN3P1, CHML, RBM45, SOHLH2, SP4,
ZNF85, NXT2, APPL1, MAP9, ZNF44, SLC33A1, ERVFRD-3, ZKSCAN1, ZNF624, BBS10, SENP7, RUFY3, APLF, ZNF510, LRRC40, TGDS, RPE, IFNW1, ZBTB44, KLHL7, KATNBL1, TAS2R10, MAP3K2, PHIP, ZNF682

Transcription factor: ZNF595 (zinc finger protein 595)
